excitatory chemical synaptic transmission
Bos taurus, Gene Ontology annotations

Synaptic transmission that results in an excitatory postsynaptic potential.

Identifier: GO:0098976
Parent terms: is a chemical synaptic transmission
Aspect: biological process
Evidence codes: IEA electronic annotation; ISS sequence or structural similarity

Genes annotated directly (3):
- PVALB (parvalbumin): involved in, IEA
- SHISA6 (shisa family member 6): involved in, IEA
- PDLIM4 (PDZ and LIM domain 4): involved in, ISS
